GO term: tRNA pseudouridine synthesis
Species: Rattus norvegicus
Database: Gene Ontology annotations
Description: The intramolecular conversion of uridine to pseudouridine in a tRNA molecule.
Identifier: GO:0031119
Parent terms: is a pseudouridine synthesis; is a tRNA modification
Child terms with annotated genes: mitochondrial tRNA pseudouridine synthesis (2)
Aspect: biological process
Evidence codes: IBA biological aspect of ancestor; IEA electronic annotation; ISO sequence orthology

Genes annotated directly (4):
- Pus1 (pseudouridine synthase 1): acts upstream of or within, ISO | involved in, IEA; IBA; ISO
- Pus10 (pseudouridine synthase 10): involved in, IBA; IEA; ISO
- Rpusd2 (RNA pseudouridine synthase domain containing 2): involved in, IEA; ISO
- Pus3 (pseudouridine synthase 3): acts upstream of or within, ISO | involved in, IEA; ISO

Genes annotated directly: involved in, ISO (4):
Trub1, Pusl1, Pus7, Rpusd1

Further genes annotated to more specific terms (2):
- Rpusd4 (RNA pseudouridine synthase D4)
- Trub2 (TruB pseudouridine synthase family member 2)
